sphingolipid translocation
Bos taurus, Gene Ontology annotations

The movement of a sphingolipid molecule from one leaflet of a membrane bilayer to the opposite leaflet.

Identifier: GO:0099039
Parent terms: is a lipid translocation; is a nitrogen compound transport
Child terms with annotated genes: ceramide translocation (2)
Aspect: biological process
Evidence codes: IEA electronic annotation

Genes annotated directly (1):
- ABCA1 (ATP binding cassette subfamily A member 1): involved in, IEA

Further genes annotated to more specific terms (2):
- ABCB1 (ATP-dependent translocase ABCB1)
- ABCA2 (ATP binding cassette subfamily A member 2)
